Organism: Gallus gallus
Source: Gene Ontology annotations
Aspect: molecular function
Evidence codes: IBA biological aspect of ancestor; IEA electronic annotation

Genes annotated directly (1):
- SPR: enables, IEA; IBA

GO term: sepiapterin reductase (NADP+) activity
Catalysis of the reactions: 7,8-dihydrobiopterin + NADP+ = sepiapterin + NADPH + H+ and (6R)-L-erythro-5,6,7,8-tetrahydrobiopterin + 2 NADP+ = 6-pyruvoyl-5,6,7,8-tetrahydropterin + 2 H+ + 2 NADPH.
Identifier: GO:0004757
Parent terms: is a oxidoreductase activity, acting on the CH-OH group of donors, NAD or NADP as acceptor
